Organism: Mus musculus (genes given as human orthologs)
Source: Harmonizome dataset MPO Gene-Phenotype Associations
Set type: phenotype
Association: gene-phenotype associations from phenotyping studies of knockout mice
Measurement: association by various assays depending on phenotype

Genes (1804):
ITGB5, ITGAM, LRP5, CTBS, HDC, HSPG2, GP9, NFKB2, TGM2, SAFB, ARHGAP1, PLA2G2D, PTGDS, TYROBP, CD44, PRSS50, GPR15, DLC1, ACSL3, NFIL3, NOTCH2, HOXB6, HBZ, ADA, C3AR1,
NIPSNAP1, SH2D3C, PGR, ABCC10, AMPD1, ITPA, CYS1, REL, SPARC, IL18, MEIS1, PICALM, MAPK8, CARD11, CEBPB, MAN2B1, BCR, TNFRSF17, MYCL, PRKG1, MC4R, AFF1, LAPTM5, SRPX, CXCL6,
CCND3, L3MBTL2, IL15RA, KMT2A, PROX1, RHBDF2, KRAS, JMJD6, SMAD3, NLRC5, MPV17, TSHR, FCER1A, SEPTIN8, DUSP1, INSR, SPEN, CD3G, LBR, MFAP5, PRPSAP2, PIK3CG, KLHL6, CASR, ASL,
DIDO1, LTBR, CDKN1B, CCDC86, GPC4, EWSR1, PTPN22, ABCB6, PTPRC, ANXA7, MTA2, CHST15, G6PD, PCSK1, PTCH2, ERCC8, TRIB1, PIK3C2A, DCSTAMP, CD70, NLRP10, COL4A1, TLR9, TGFBR3, MIR150,
CD74, USP38, ASNS, LOC102723475, NCAPH2, RABGEF1, BBS5, ABCD2, POSTN, VEGFA, POLB, PIAS4, RAG1, CLSTN1, MAP4K3, ACE, FBXO11, CXCR5, RUNX1, GON4L, PRKCB, CSF1R, TLR2, TSPAN2, ORAI1,
CAMK4, CHSY1, LIFR, CD72, OXR1, MITF, SRGN, IL2RG, TNFSF13, CCL11, GFI1B, TGFBR2, PDLIM7, PRPH2, GP6, FNIP1, RAB27A, KIAA1549L, TLR5, FOSL2, ARPC4, SGPL1, ID3, SASH3, SLC35D3,
CERK, CCR4, L3MBTL3, IL36R, BHLHE40, CTSG, TNFAIP3, DPH1, PTPN13, EXO1, GRAP2, GPI, PLA2G10, FGG, GJA1, MIF, REG3G, PMAIP1, CYP19A1, POMT1, SLC25A37, THPO, MMP2, SMAP1, CXCL16,
LEPR, RETREG3, PARL, MMP19, ADGRE5, CDK6, UACA, GALR2, MCM2, KSR1, ABCA1, RIPK1, CTSK, CTSV, EPB42, MAML1, PITRM1, CD101, CRIP3, CMKLR1, VDR, NPHP3, CD207, POU2F2, PPP1R15B,
G6PC3, PATZ1, TUBB1, CDKN2A, DBN1, SBNO2, SEMA4D, ABCC2, BIRC6, XCR1, CCL7, GPR83, CDC25A, MBP, CCR5, RHBDD3, ZFP36L2, SAMD9L, SCARF1, SUZ12, MED18, EPAS1, KLRK1, CLK1, STX11,
TIPE2, TNRC6A, FASLG, DAP3, ZBTB7B, ABCD1, FAM117B, PSTPIP2, BCL11B, GNRH1, SLC4A1, NFKBIZ, ZC3H12D, GCLC, LRRK2, LFNG, ITGA2B, STK4, KMT5B, OTUB2, EPG5, HAVCR2, TFAP4, PITPNM1, BMAL1,
PKNOX1, TSC2, LDLR, NAGK, SP3, UNG, PGAP3, EGFR, DBNL, TRPC2, ETV2, FRZB, TNFSF12, DEF6, IGF2, ARHGEF5, MLLT3, MCM9, CD151, ABHD5, TCF12, SLC39A3, MIR144, VCF1, RAP1A,
HRH1, VAV1, ZNF335, IFNG, CPA3, NRAS, NFKBIE, TAPT1, GCNT4, CTNNA2, DTNBP1, STARD13, SACK1G, RORC, PDLIM1, IL7, GABPA, RHOF, MAP4K5, FYN, MGAT1, SAP30BP, ULK1, KLF3, BAD,
XPA, CYTIP, IL17C, IL33R, DIP2B, JAK2, B9D1, IL7R, CHRNA9, TMEM64, FOXO3, KLHDC2, PRKAB1, COL10A1, EOMES, B3GNT2, GPSM3, TOX, IL9R, LYST, PHF20, NQO1, TTC7A, HMGA1, SELE,
TRAF2, MED30, KMT2E, GALNT1, ARID4A, CCR1, KIT, NHP2, IRF2, CXCL10, MARCHF1, PPP1R15A, SH2B2, TP53BP1, TGFBI, POU1F1, ATP2A2, TLR8, KDELR1, MYO1C, CYBC1, KPNA1, XCL1, ITK, LEP,
SIRT6, RNF168, MPG, SOCS3, PRKCH, SOX4, PLA2G4A, COMT, WHRN, EP300, SMS, TRAF3, EBAG9, ITGA4, ZBTB32, CRTAM, CP, BCL2L1, SLC25A4, CORO1A, TNFRSF13C, SLC25A19, LMO2, ZAP70, BST1,
WTAP, RNASE10, PRF1, PROS1, RHOH, SLC19A2, TNFSF15, C1QBP, JARID2, SIAE, LDHA, USHBP1, ICMT, KISS1R, PPM1D, GPR183, TIRAP, IMPDH2, INPP5D, SCARF2, LRFN2, GJD4, RNF8, SLPI, IGHD,
ENTPD7, ABCG1, ATAD5, NSUN2, PIK3CD, VCP, ADAMTS13, GNAI2, SHH, CNOT3, SUMF1, ATF2, SLC4A4, CD320, FOXN1, EPO, FBXW7, RPS7, RASSF2, NQO2, MECOM, REN, ZNF385A, PSMB10, HRG,
IL2RB, STK17B, BRAF, IDUA, TPP2, SOX17, CASP3, TNFSF14, BAX, SYMPK, MTOR, SSBP2, SIGLEC15, TNFRSF8, MYCN, MIR122, BCL6, CSF1, PML, BTRC, LIMD1, SMAD5, GYPA, SLC25A21, MX1,
KCNN4, NAMPT, TXNRD2, SPN, EP400, IKZF1, FADS1, ARF6, RUNX2, AIRE, DNAJC19, USP24, CHD2, FGFRL1, NPPA, TOM1L2, CPSF3, SAMSN1, SKP2, ST8SIA1, NAGLU, ACKR4, HEPH, CELSR1, SFN,
IGLC1, CSF3, ERP44, JUND, SRSF4, CD19, RAC2, STIM1, IL36RN, RRM2B, GP1BA, VAV2, RSAD2, NR1D2, ERF, SLC12A1, ADH5, PRDM1, SMARCAL1, TCEA1, TCHP, GATA1, RXFP2, EPHB6, PARP14,
ATP6V0D2, GSN, PRKCD, IL2RA, TMPO, JAM3, KLF1, ZFP36, REV1, FAS, PURA, PSME3, CD276, RPSA, TRPV5, TF, PLEKHM2, HLA-A, INCA1, ETS1, APLF, ACVR2A, IL4, CLEC4G, MXD1,
MDK, PRG2, TLR4, LGALS9B, CTSD, GIMAP1-GIMAP5, NOS2, GNMT, RANBP10, P2RX7, ZNF205, ITGB7, APC, SERPINI2, XYLT1, DDIT3, TNFRSF11A, ITGAE, TYK2, IL13RA1, TSPAN33, LY9, CDKN1C, EBI3, OPRM1,
CD86, TSPAN32, ARHGAP15, PTPN11, PPP3CA, MIB1, FANCA, SOS1, GHRHR, PLP1, CSF2, NLRP3, CHST1, DOK3, OSCAR, B3GNT6, TCEAL9, TSC22D3, LITAF, KXD1, NGFR, TIMP2, MYL12A, CBX2, TBX21,
SUCO, POU2AF1, ST6GAL1, GPR55, DZANK1, PGM3, PCNA, RB1, POLG, MFAP2, BUB1B, DYRK3, RIPK2, THBS2, RGS5, GPR68, MRE11, CD300A, STEAP4, MIR155, MAPRE3, BGLAP, CREBBP, TLX1, PMS2,
PF4, TNFRSF18, MAVS, B2M, ITGAL, DDX55, NFE2, CD37, IL1R1, LAMA2, ITGA6, EXOC6, WDTC1, ICOS, SLC7A11, STAT5A, SPINK5, MXI1, HHEX, PAX1, KRT1, APRT, PIK3AP1, ITGB6, CLEC4D,
AKAP9, SETMAR, NPY1R, CCR7, CYP1A1, PDK4, NPC2, MCM3, SLC52A3, BLOC1S4, CDK5RAP2, HYAL2, HLX, SLC37A4, TIMP1, SMAD7, LTA, RCAN1, MRAS, ZP1, PLA2G3, RGS3, IRF4, DMTF1, PCGF2,
SPNS2, GRHL3, TAP1, CARM1, GLMP, CD22, LCP2, MYB, RALB, MYSM1, RUVBL2, FEN1, JDP2, KIFAP3, NEDD4L, PTGER2, GSE1, PRKCZ, CCL13, PRKCE, LTB4R, LAG3, POU2F1, MAP3K14, NPM1,
SH2B3, WNT1, CD226, STAT5B, EIF2AK1, TP53, TG, GSX1, GPRC5C, BATF3, ZFPM1, GNAS, PTTG1, WDR1, FFAR2, ABL1, ZC3H12A, CERS6, PFDN1, TNFSF11, ERCC6, NEU1, C1GALT1, CX3CR1, SAC3D1,
MCM6, TREM1, NFATC2IP, CHI3L1, AP4E1, ADIPOQ, KLF6, SLC38A10, MDM4, C5AR1, MEF2C, FYB1, AHSP, FSHR, MAFG, RBBP7, OGG1, NFKBIB, ID2, PHC1, TFRC, ARHGEF1, ITGAX, MED1, UROS,
RASSF5, DMTN, MSH2, BLNK, SLCO1A2, BAG3, BAK1, CCL19, CD247, MYO1G, ELMOD1, HJV, ACKR3, SH3BP2, DNASE1L2, DGKA, KCNA5, FOXQ1, RPA1, ARID3A, TFR2, AVPR1A, COL4A2, KAZN, SHCBP1,
EBP, UBE2N, RGS13, LAMA4, DNAJC15, PTGER4, ERCC2, ATP11C, PDGFRB, GFI1, IL20RA, IMPDH1, FCER2, MAP3K8, KCNJ9, TIPARP, MAP2K7, RASGRP1, SCYL1, IFNB1, CCBE1, VCAM1, RHOG, BATF, GPR132,
ESYT3, GCNT2, ELMO1, ADGRB1, LIMK2, ADGRF5, ACVRL1, CEBPA, LTB, SPTB, ITPKB, FN1, SELL, MIER1, SH2D2A, NFE2L2, IL13, GGT1, MAP3K1, ADGRE1, KCNJ12, GPR107, TIMD4, GFUS, CNN2,
MAP2K4, AP3D1, TMUB1, NLK, FARSA, NPC1, ARSG, CD28, CD2AP, LAT2, CCR9, TMEM94, SVIL, FBXO4, IL10RB, CDX4, GSTZ1, DOCK7, ADAM8, RPL22, PLD1, PTPN6, FCER1G, DDX27, LUM,
CD84, RGS2, GNPTAB, OTUD7B, ABCB1, AHCYL1, LRMDA, SYTL1, PDGFB, TRAF6, PRDX1, AP3B1, CHRNB2, ATP4A, CNTF, CD8A, PPARG, APPL1, HPS5, PDCD1LG2, SPP1, ITGB3, ALAS2, TET2, NUP98,
EN1, TMEM68, AGER, SGO1, RELA, ACSL4, HCST, POLL, HBP1, UNC13D, SIRT2, IL5, INPP4B, ST14, TMPRSS6, RXRA, TNFRSF1A, THBS1, MINDY1, PEDS1, RHO, ATF4, IKBKG, DIAPH3, PNP,
CISH, C3, HPS4, FBLIM1, MYT1L, UNC93B1, ING1, WWOX, CBY1, CTSE, TNFRSF10A, NDUFS3, ITFG2, SCMH1, TMEM127, IFNE, POLQ, KDM8, IGHG1, CRTC1, RASGRP3, ESR2, EIF2B5, EEF1A2, DCC,
ADD2, ID1, CRLF3, NCOA3, CASP8, BIRC3, ARID5A, XPNPEP1, RPRD1B, SLC20A1, SEMA4A, IL15, TMC6, CCL25, IL5RA, GATA3, IL13RA2, MEFV, SOD2, GSTA3, ASXL1, CXCR4, KDM6A, CLDN7, TBC1D2B,
ADCYAP1, NFKBID, IL17F, XRCC6, SPPL2A, CRLF2, HELLS, F2RL1, NR2C2, PDE6B, RASA3, TRDMT1, PEX3, SLC29A3, RFX5, SETDB1, MYBL1, IFT20, WIPF1, HOXB8, TCF7, NR3C2, SELPLG, PIM2, CBLB,
RBP1, NPTN, HP1BP3, RAF1, AP1G1, ZBTB1, IFNAR1, CTC1, STEAP3, ARID5B, NLRC3, SKAP1, BIRC2, FLT3, HBA1, MPI, SGMS1, GNA11, PARVB, KITLG, NF1, PELI1, CD4, GTPBP2, TRPM4,
CCR10, FERMT3, ARHGDIA, RELB, SPIB, SORBS1, IREB2, SLC40A1, EPM2A, VPS13A, ERG, ARSB, SLC7A1, USP25, SH2D1A, CEBPE, NPRL3, FGF23, ICOSLG, RCOR1, GAPDH, ADD1, HMGN5, GBA1, HUS1,
SIGLEC8, PLA2G15, IGF2R, VHL, NEDD9, ABRAXAS2, CIITA, TIMMDC1, CDH17, ANKH, TDP2, RC3H1, PAG1, ZEB1, TBC1D10C, LILRB4, IL33, SMARCA4, PTPRE, FGF2, SAP130, NOS1, KLF15, EGLN1, SNAI2,
IRF8, GAB2, MAPK10, CDKN2C, SGMS2, NPY2R, NCKAP1L, CCR6, IL17A, TINF2, ENG, ZNF318, FAHD2B, PLAC8, CD8B, CD3D, F3, HLA-DQB1, PTN, MTUS1, HLA-DOA, CD68, PAX5, FHIT, GRAP,
CBS, TBK1, CD79A, GPER1, IL22, TNIP1, IL27, E2F2, HAX1, PLCG1, TMOD1, CLEC4E, NFATC2, PLEKHG1, PLAU, NDUFS4, METTL24, STAG1, YBX1, COL4A5, NIPAL3, DPY19L3, NR3C1, RRAS, WDR37,
MAPK9, CTCF, CLEC6A, SMPD1, DKC1, XK, IL21R, NEDD4, C14orf119, MS4A1, HAMP, TPI1, TBATA, MTTP, P2RX5, RBL1, LIPA, NOD2, SIT1, HPSE, NDFIP1, COMMD3-BMI1, LY86, SUCNR1, TOB2,
LYN, AGTR1, GLG1, FCGR1A, MANBA, ANK1, IL2, EPX, CD3E, MIR210, FOSL1, MRC1, ST3GAL4, STAT4, SPHK1, KAT6A, TCF3, PTCRA, MGAT4B, KCNIP4, S1PR1, GJC1, GABPB2, PSMB9, SIRT7,
IFI44, TBXT, IGKC, HPS1, ARHGEF6, KDM5A, KDR, CACYBP, ENTPD5, ARRB2, ADM, SOX13, TRBV14, SETD1A, GAPT, UMOD, LRRK1, MED24, MOG, NLRP12, LAIR1, STAT3, ABCG5, HOXC4, GADD45G,
SIN3B, DCK, TGFB1, C1orf198, SFRP1, FBXL5, SLC11A2, MYO1E, BNIP3L, PFKM, PRDX2, ATR, HLA-DQA1, ENC1, TESPA1, CAMP, PTHLH, ITGB1, DTX1, AIF1, SIRT1, SIGLEC1, EDC4, SSTR4, CDX1,
SERPINB2, KLF13, RGS1, NDST3, LGALS3, ZBTB46, DKK2, HNRNPLL, GATA2, TNFRSF14, FOXP2, IL11RA, THRA, HOXA5, STK16, BMP4, RAPGEF2, EHD1, IRS1, MCM7, CACNB4, LY96, CBL, EGR1, CARTPT,
IFNAR2, NCOR2, MIR181D, PILRA, SYT1, PTRH2, TAC4, EPB41, PIM1, CD83, PPP5C, IFNGR1, IGHM, SCN2A, FCMR, CHST3, MCPH1, CAPN5, CCNB2, HOXA9, CD33, HLA-G, NFKBIA, KRT8, CYCS,
CD200, SLC19A1, FBLN1, PROCR, CXCL12, IL23A, CTLA4, RAG2, KL, ANKRD11, ARL4D, CD40, FASTK, NDST2, S1PR5, BCL2, CDKN2B, ZBTB16, FCGR2A, MPZL2, XBP1, TAL1, JAG2, AQP2, AICDA,
DKK3, F9, TRIM21, NBEAL2, MIR223, MTRF1, DLL1, BCL10, LGMN, UBE2I, POFUT2, CSF3R, EPOR, PTGS2, ELP1, ADRB2, ARHGEF4, SENP1, RNF128, LAT, CLCA1, FOXP3, S1PR2, TMEM14C, MAEA,
IL21, SPTA1, CCNE1, ZBTB7A, GALC, TMEM98, REV3L, CD300C, ERFE, MGAT2, TICAM1, AKR1A1, JUN, BUB1, ATP1A3, GCNT1, TPMT, KEL, PLVAP, CR2, ZFP36L1, IAPP, PYCARD, GRN, GIMAP6,
CRLF1, LILRB3, SIRPA, FZR1, NOTCH1, USP21, CCDC171, ARHGDIB, PRKCQ, MRPL54, VNN1, IFNGR2, DSG3, CLCN7, TULP3, MDM2, PHYKPL, PCLAF, RAB5C, SELP, FUS, DGKZ, HTRA2, CLEC2D, PLSCR1,
PREX1, AHR, ENTPD1, OSMR, CRH, IRAK4, TOMM5, BLOC1S5, BMF, LDB1, FLI1, BAG1, RABGGTA, LIG4, CD34, DNTT, NHEJ1, RFTN1, PTGDR2, HMOX1, IL34, FECH, CD47, SKIL, PAWR,
DCLRE1C, STAT6, PLEK, HMGB3, EIF2AK2, NFE2L1, IL31RA, DRD2, MIR451A, FANCC, FLT3LG, OXSR1, MMP12, E2F1, MB, CALCRL, UBE2B, LCAT, TAPBP, SPRED1, VTCN1, GJC2, ERN1, WAS, DNASE2,
MALT1, RSAD1, AR, CXCL14, OSTM1, CBFB, LYL1, PTH, UBC, CADM1, ITGB2, CD79B, PKLR, DAPP1, PSAP, GPC3, POLM, STAT2, SIPA1, BCL3, NR2C1, ARNT, MAPK14, ACP2, PDCD1,
RIC1, NFAT5, ASPM, PPT2, DUSP4, CBX6, APEX2, E2F4, IL20RB, SMC3, MMP9, SERPINB1, ADAR, RAD50, TNFRSF13B, IL1RN, TNFSF10, DLK1, KDM4C, CUX1, GPRC5B, PDCD10, KCNJ1, LNX1, KERA,
BACH2, MYD88, TTLL1, PI16, SKAP2, TNFRSF1B, MSX2, BIN3, B4GALT1, PRDM16, FLVCR1, FBXO7, EDN2, CD59, IGF2BP1, TCIRG1, EBF1, MADCAM1, SECISBP2, HGF, TSLP, FPR2, CHD7, TET1, PLA2G6,
SP1, LSP1, DOCK8, PTPRCAP, CHRNA7, TREML1, SFTPD, EPS15, BRD1, SLC35C1, CCR2, TCF4, TLR7, MAPK3, LZTR1, TNFRSF21, JCHAIN, CX3CL1, FAM53B, AZI2, TNFRSF9, TNS2, IDO1, APOE, ERCC1,
PLCG2, MCL1, CTNNB1, NCOR1, CAV1, MAN2A1, SPIC, MPIG6B, HCK, THRB, TRIB2, DLG4, IL12B, NLRP6, CCL5, TRPM7, SETD5, MTSS1, TUSC2, PLCL2, TNFRSF4, PIK3R1, CLEC1B, IL27RA, HIRA,
ARSA, PTPN9, CD9, CD81, JAK3, DOK1, FBXL3, CIAPIN1, SHARPIN, CCL3L3, IL3, EDARADD, STAT1, ATP6V0A1, NEK1, IL17RA, HCLS1, CPAP, IL23R, ATM, DUSP10, NDFIP2, H2AX, IER3, GIT2,
MAPKAPK2, ELF1, COP1, ZC3HC1, USP3, MYH9, GLB1, FCGR2B, CD5L, OED, THEMIS, FLT1, DCBLD2, NCR1, ELOVL4, PHTF2, LAMC3, TRAF1, SQSTM1, NXNL1, PPIA, TAP2, ZDHHC13, SPI1, RPL38,
PITX3, MCF2L, KCNE2, ERAP1, CD1D, DIAPH1, SPHK2, RIOX2, MCM4, PSPH, RIF1, PTPN2, BTLA, HAVCR1, ATP8A1, RNF10, PIGR, ADRM1, LY75, RRAS2, PRKAG1, IL6, NFKB1, MTHFD1, C4A,
AHNAK, ZNF182, CD48, MUC2, AP2A2, BCL6B, BHLHE41, CCR3, MARK2, CLIC1, TEK, S1PR4, CLDN18, PRMT3, ARCN1, SCARB1, NFATC1, IRF1, TWF1, TRAF3IP2, CDKN1A, S100A9, AIM2, YIPF1, CYLD,
SIM1, JAK1, KLF2, WNT4, SELENOK, TANK, HSD17B4, TRPM2, CSF2RB, BTK, INHA, IL9, VPREB1, ALPL, FOXP1, MAP4K1, ETV6, SNAP47, TNFRSF25, IRAK3, G6PC2, TNFRSF11B, PEX7, TNF, LYZ,
ELF4, LECT2, INHBA, MTARC2, DOCK2, KPTN, SERPINB9, USP18, XRCC5, HPRT1, BLM, CARMIL2, CD5, SIGLEC10, PINX1, CD27, MZF1, CCN3, INS, PTGDR, TRAF5, ESR1, LHX2, SEMA5B, TPO,
PTPRJ, CDH5, NBN, SLX4, DNMT3B, MARCHF7, CD40LG, HTR3A, FZD9, SATB1, PBX1, CD36, HK1, TACC3, HOXB4, CAPNS1, BRCA2, SERPINE1, RAD54L, ESRRA, RTBDN, FES, LIF, TERC, HIVEP2,
SPRED2, CYP27B1, TWSG1, FGFR3, B3GNT5, MFSD8, AMPD3, PPP3CB, MPL, IFITM1, SLC4A2, ICAM1, CBX7, NKX2-5, HIP1, FUT4, ANPEP, MPO, HR, MR1, TNFSF4, RIGI, CLEC10A, ATG16L2, IL25,
MYC, TMOD3, RGS10, BCLAF1, IL17RB, CBFA2T3, AGL, MAP3K2, ZFAT, MPZ, BBC3, SYK, ALOX15, SOAT1, IDE, COL4A3, RHBDF1, MYO9B, ALG13, TPSAB1, DAP, GCK, HSD17B11, FOS, NCOA6,
ABHD12, IL6ST, CD7, ZNF175, BCL11A, SCIMP, FLNA, HIVEP3, PKN1, TXNIP, AVPR2, GPC2, IGLL1, PLAT, SPSB2, HLA-DMA, BANK1, MSI2, SOD1, NPR3, PLCD1, IL4R, URI1, IKZF3, PTGER1,
GP1BB, LCK, RUNX3, CXCR2, AGR2, ATP7B, GADD45A, RARRES2, MDC1, CD274, TRAF3IP3, ELK4, BSND, BCL2L11, ITGAD, BLOC1S6, NKX2-3, LAX1, SKIDA1, TNFSF13B, RPL27A, SOCS1, AKAP13, CDS2, USP42,
VANGL2, HPS3, TIGIT, SCTR, PRKDC, IL10, PSMB11, FCAMR, LCN2, AGO2, NOTCH3, FAM20C, RAB27B, ICAM4, FBN1, SLA, LIG1, FARP2, CD69, CLPP, GADD45B, IL3RA, SWAP70, IL12RB2, MERTK,
PRKAA1, HSH2D, MFNG, CD80

Gene list: abnormal blood cell morphology/development
any structural anomaly of any of the cells found in the blood or hematopoietic organ (Mammalian Phenotype Ontology, MP_0002429)
Link: http://www.informatics.jax.org/searches/Phat.cgi?id=MP:0002429
